ciliary transition zone
Drosophila melanogaster, Gene Ontology annotations

A region of the cilium between the basal body and proximal segment that is characterized by Y-shaped assemblages that connect axonemal microtubules to the ciliary membrane. The ciliary transition zone appears to function as a gate that controls ciliary membrane composition and separates the cytosol from the ciliary plasm.

Identifier: GO:0035869
Synonyms: cilial transition zone; cilium transition zone
Parent terms: is a cellular anatomical structure; part of cilium
Child terms with annotated genes: photoreceptor connecting cilium (1); MKS complex (6)
Aspect: cellular component
Evidence codes: IBA biological aspect of ancestor; IDA direct assay; NAS non-traceable author statement

Genes annotated directly (15):
- B9d1 (B9d1): located in, IDA PMID:22508513; IDA PMID:25447994; IDA PMID:27577095; NAS PMID:27577095; 2 more
- B9d2 (B9d2): located in, IDA PMID:25447994; IDA PMID:27577095; NAS PMID:27577095; IDA PMID:27646273; 1 more
- Cby (Chibby): located in, IDA PMID:22508513; IDA (part of sensory neuron) PMID:22508513; IDA PMID:27577095; IDA PMID:27646273; 1 more
- Cc2d2a (Coiled-coil and C2 domain containing 2A): is active in, IBA | located in, NAS PMID:27577095; IDA PMID:27646273
- Cep135 (Centrosomal protein 135kDa): located in, IDA PMID:30013109
- Cep290 (Centrosomal protein 290kDa): is active in, IBA | located in, IDA PMID:25447994; IDA PMID:27577095; IDA PMID:27646273; NAS PMID:27646273; 3 more
- CG1113 (uncharacterized protein): located in, IDA PMID:39255847
- CG4975 (uncharacterized protein): located in, NAS PMID:27646273
- dila (dilatory): located in, IDA PMID:21750193; IDA PMID:27646273
- DZIP1 (DZIP1): located in, IDA PMID:31821146; IDA PMID:33370260
- Fam92 (Fam92): is active in, IBA | located in, IDA PMID:31821146
- gdrd (goddard): colocalizes with, IDA PMID:33712569
- Mks1 (Meckel syndrome, type 1): located in, IDA PMID:25447994; IDA PMID:27577095; NAS PMID:27577095; IDA PMID:27646273; 2 more
- tctn (tectonic): is active in, IBA | located in, IDA PMID:27577095; NAS PMID:27577095; IDA PMID:27646273
- unc (uncoordinated): is active in, IDA PMID:36669498 | located in, IDA PMID:21750193; IDA PMID:22508513; IDA PMID:24105264; IDA PMID:27646273; 1 more

Genes annotated directly: is active in, IBA (7):
CG11760, CG14020, CG14186, CG15923, Dlish, Kap3, TMEM216

Complexes and other annotated entities (2):
- CEP290 complex: located in, NAS PMID:27646273
- MKS complex: located in, NAS PMID:27577095

Further genes annotated to more specific terms (1):
- crb (crumbs)
